Relations of Homo sapiens ALKBH5 in curated interaction databases, through Pathway Commons

ALKBH5 interacts with A2M (BioGRID) [PMID 35831314]; ADSL (BioGRID) [PMID 35831314]; ARGLU1 (IntAct) [PMID 30698747]; ATG16L1 (BioGRID) [PMID 30196744]; AUH (BioGRID) [PMID 35831314]; CEP135 (IntAct) [PMID 35709258]; CSNK2A1 (IntAct/BioGRID) [PMID 22113938]; DDRGK1 (BioGRID) [PMID 32807901]; DDX39B (BioGRID) [PMID 35271311]; ELAVL1 (BioGRID) [PMID 19322201]; EPB41L5 (BioGRID) [PMID 33961781]; EPN3 (BioGRID) [PMID 35831314]; ESR1 (IntAct/BioGRID) [PMID 31527615]; ESR2 (BioGRID) [PMID 29509190]; FOXA1 (BioGRID) [PMID 27926873]; H2BC10 (BioGRID) [PMID 34079125]; H2BC4 (BioGRID) [PMID 34079125]; H2BC6 (BioGRID) [PMID 34079125]; H2BC7 (BioGRID) [PMID 34079125]; H2BC8 (BioGRID) [PMID 34079125]; HDLBP (BioGRID) [PMID 36244648]; HECW2 (BioGRID) [PMID 24163370]; HNRNPH1 (BioGRID) [PMID 26760575]; HSCB (IntAct/BioGRID) [PMID 28380382]; INS (BioGRID) [PMID 32457219].
ALKBH5 interacts with JUN (IntAct) [PMID 25609649]; KPNA1 (BioGRID) [PMID 33961781, 35271311]; KPNA6 (BioGRID) [PMID 35271311]; LMNA (IntAct/BioGRID) [PMID 29568061, 34079125]; MINK1 (BioGRID) [PMID 35271311]; NAGA (BioGRID) [PMID 35831314]; NCBP3 (BioGRID) [PMID 34079125]; OGT (BioGRID) [PMID 32994395]; PAPSS1 (BioGRID) [PMID 35831314]; PROCR (IntAct/BioGRID) [PMID 30021884]; PRP4K (BioGRID) [PMID 35271311]; RAF1 (BioGRID) [PMID 36244648]; RBM8A (BioGRID) [PMID 35271311]; RECQL4 (BioGRID) [PMID 29229926]; SCRN2 (BioGRID) [PMID 35831314]; SQSTM1 (BioGRID) [PMID 33545068]; THOC7 (IntAct/BioGRID) [PMID 26496610]; TRIM25 (BioGRID) [PMID 29117863]; TRIM67 (BioGRID) [PMID 36215168]; UBE2O (BioGRID) [PMID 36273042]; USP36 (BioGRID) [PMID 36239338]; USP47 (BioGRID) [PMID 36239338]; USP53 (BioGRID) [PMID 36239338]; USP9X (BioGRID) [PMID 36239338]; VCP (BioGRID) [PMID 29540532].
ALKBH5 interacts with XRCC6 (BioGRID) [PMID 30585729]; ZNF330 (BioGRID) [PMID 34079125]; ZRANB1 (BioGRID) [PMID 35944360].